Chlamydia trachomatis B/Jali20/OT: curated Gene Ontology annotations
Source: UniProt-GOA
Evidence codes: ISS sequence or structural similarity

cysteine-type deubiquitinase activity (molecular function, GO:0004843)
- cdu2 (Deubiquitinase and deneddylase Dub2): enables, ISS
- cdu1 (Deubiquitinase and deneddylase Dub1): enables, ISS

deNEDDylase activity (molecular function, GO:0019784)
- cdu2: enables, ISS
- cdu1: enables, ISS

protein deneddylation (biological process, GO:0000338)
- cdu2: involved in, ISS
- cdu1: involved in, ISS

protein deubiquitination (biological process, GO:0016579)
- cdu2: involved in, ISS
- cdu1: involved in, ISS

extracellular region (cellular component, GO:0005576)
- cdu2: located in, ISS
- cdu1: located in, ISS
